Organism: Homo sapiens
Source: Enrichr library Virus-Host PPI P-HIPSTer 2020
Set type: human proteins that interact, or are predicted to interact, with a virus or viral protein
Resource: http://phipster.org/

Genes (16):
- ELAVL1 (ELAV like RNA binding protein 1)
- FN1 (fibronectin 1)
- GRB2 (growth factor receptor bound protein 2)
- NPM1 (nucleophosmin 1)
- SFN (stratifin)
- STAT1 (signal transducer and activator of transcription 1)
- STAT3 (signal transducer and activator of transcription 3)
- SUMO2 (small ubiquitin like modifier 2)
- TP53 (tumor protein p53)
- UBC (ubiquitin C)
- YWHAB (tyrosine 3-monooxygenase/tryptophan 5-monooxygenase activation protein beta)
- YWHAE (tyrosine 3-monooxygenase/tryptophan 5-monooxygenase activation protein epsilon)
- YWHAG (tyrosine 3-monooxygenase/tryptophan 5-monooxygenase activation protein gamma)
- YWHAH (tyrosine 3-monooxygenase/tryptophan 5-monooxygenase activation protein eta)
- YWHAQ (tyrosine 3-monooxygenase/tryptophan 5-monooxygenase activation protein theta)
- YWHAZ (tyrosine 3-monooxygenase/tryptophan 5-monooxygenase activation protein zeta)

Set: Hepatitis C virus genotype 6 NS5B RNA-dependent RNA polymerase
